Peripheral axonal neuropathy
Homo sapiens, DisGeNET, all sources

UMLS: C1263857
Class: Disease or Syndrome

Score 0.1 to 0.3 (77):
KIF5A, MFN2, SPG11, AARS1, ABCA1, AMPD2, BIN1, SLC25A4, KIF1A, SERPING1, DGUOK, DNM2, TYMP, GBE1, GCK, GLE1, HSPB1, IFRD1, INS, PDX1, KCNJ11, KRAS, MARS1, ATXN3, MME,
MPV17, MPZ, MT-ATP6, MT-TE, MYF6, NAGA, POLG, ALDH18A1, RYR1, STAT3, ABCC8, TBCE, TTR, WFS1, MCM3AP, TRIP4, SLC12A6, MICU1, FBLN5, PNPLA6, AFG3L2, POLG2, CCT5, SETX, TRIM2,
SYNE1, ZFYVE26, FLRT1, HSPB8, RRM2B, DCAF8, ASCC1, ATL1, GDAP1, RETREG1, DARS2, VPS13D, ATAD3A, TDP1, KLHL9, TWNK, ALS2, GBA2, SLC25A19, MTMR14, KLC2, COA7, SH3TC2, COASY, MTRFR,
CYP2U1, IBA57

Score below 0.1, mostly text-mined (17):
- TRPV4 (transient receptor potential cation channel subfamily V member 4)
- HADHB (hydroxyacyl-CoA dehydrogenase trifunctional multienzyme complex subunit beta)
- HARS1 (histidyl-tRNA synthetase 1)
- HINT1 (histidine triad nucleotide binding protein 1)
- LMNA (lamin A/C)
- NDUFA9 (NADH:ubiquinone oxidoreductase subunit A9)
- NEFH (neurofilament heavy chain)
- NEFL (neurofilament light chain)
- OPA1 (OPA1 mitochondrial dynamin like GTPase)
- PLP1 (proteolipid protein 1)
- SPG7 (SPG7 matrix AAA peptidase subunit, paraplegin)
- MAD2L1BP (MAD2L1 binding protein)
- TUBB3 (tubulin beta 3 class III)
- RAB3GAP1 (RAB3 GTPase activating protein catalytic subunit 1)
- KIF1B (kinesin family member 1B)
- HARS2 (histidyl-tRNA synthetase 2, mitochondrial)
- MED25 (mediator complex subunit 25)
